microRNA set: RNASEH2A
Species: Homo sapiens
Database: miEAA, NPInter mature

microRNAs (2):
- hsa-miR-125b-5p
- hsa-miR-25-3p
